GO term: alternative mRNA splicing, via spliceosome
Species: Xenopus laevis
Database: Gene Ontology annotations
Description: The process of generating multiple mRNA molecules from a given set of exons by differential use of exons from the primary transcript(s) to form multiple mature mRNAs that vary in their exon composition.
Identifier: GO:0000380
Synonyms: alternative nuclear mRNA splicing, via spliceosome
Parent terms: is a mRNA splicing, via spliceosome
Aspect: biological process
Evidence codes: IDA direct assay; IEA electronic annotation; ISO sequence orthology; ISS sequence or structural similarity

Genes annotated directly (5):
- dhx9.L (DEAH-box helicase 9 L homeolog): acts upstream of or within, ISS
- rsrc1.L (arginine/serine-rich coiled-coil 1 L homeolog): acts upstream of or within, IEA
- rsrc1.S (arginine/serine-rich coiled-coil 1 S homeolog): acts upstream of or within, IEA
- scnm1.L (sodium channel modifier 1 L homeolog): acts upstream of or within, ISS
- strap.L (serine/threonine kinase receptor associated protein L homeolog): acts upstream of or within, IDA PMID:33230114; ISO (part of neural tube closure; occurs in nucleus; has input clk1.L) PMID:33230114
